GO term: DNA integration
Species: Rattus norvegicus
Database: Gene Ontology annotations
Description: The process in which a DNA segment is incorporated into another, usually larger, DNA molecule such as a chromosome.
Identifier: GO:0015074
Parent terms: is a DNA metabolic process
Aspect: biological process
Evidence codes: IEA electronic annotation; ISO sequence orthology

Genes annotated directly (4):
- Gin1 (gypsy retrotransposon integrase 1): involved in, IEA
- Setmar (SET and mariner transposase domain methyltransferase): involved in, ISO
- Nynrin (NYN domain and retroviral integrase containing): involved in, IEA
- Banf1 (barrier to autointegration nuclear assembly factor 1): acts upstream of or within, ISO
